# 5-alpha-androstane-3-beta,17-beta-diol dehydrogenase (NADP+) activity

Organism: Xenopus tropicalis
Source: Gene Ontology annotations
Aspect: molecular function
Evidence codes: IBA biological aspect of ancestor; IEA electronic annotation

Catalysis of the reaction: 5-alpha-androstane-3-beta,17-beta-diol + NADP+ = 17-beta-hydroxy-5-alpha-androstan-3-one + H+ + NADPH.

Genes annotated directly (1):
- hsd17b7 (hydroxysteroid (17-beta) dehydrogenase 7): enables, IEA; IBA

Identifier: GO:0047024
Synonyms: 5alpha-androstane-3beta,17beta-diol dehydrogenase activity
Parent terms: is a 3-beta-hydroxysteroid 3-dehydrogenase (NADP+) activity
